# Coffin-Siris syndrome 4

Organism: Caenorhabditis elegans
Source: Alliance of Genome Resources disease annotations
Evidence codes: IEA electronic annotation

A Coffin-Siris syndrome that has material basis in an autosomal dominant mutation of the SMARCA4 gene on chromosome 19p13.2.

Associated genes (1):
- swsn-4 (SWI/SNF chromatin remodeling complex core catalytic subunit swsn-4): implicated via orthology, IEA based on SMARCA4 (Hsa)

Identifier: DOID:0070046
Synonyms: autosomal dominant mental retardation 16; CSS4; INTELLECTUAL DISABILITY, AUTOSOMAL DOMINANT 16; MRD16
Parent terms: is a Coffin-Siris syndrome
